Organism: Homo sapiens
Source: miEAA, NPInter mature

microRNAs (5):
- hsa-miR-218-1-3p
- hsa-miR-301a-3p
- hsa-miR-301b-3p
- hsa-miR-454-3p
- hsa-miR-493-5p

microRNA set: NONHSAG040340
